negative regulation of calcium ion transport
Drosophila melanogaster, Gene Ontology annotations

Any process that stops, prevents, or reduces the frequency, rate or extent of the directed movement of calcium ions into, out of or within a cell, or between cells, by means of some agent such as a transporter or pore.

Identifier: GO:0051926
Synonyms: down regulation of calcium ion transport; down-regulation of calcium ion transport; downregulation of calcium ion transport; negative regulation of calcium transport
Parent terms: is a negative regulation of monoatomic ion transport; is a regulation of calcium ion transport
Regulates: negatively regulates calcium ion transport
Child terms with annotated genes: negative regulation of calcium ion import (2); negative regulation of calcium ion transmembrane transport (1)
Aspect: biological process
Evidence codes: IMP mutant phenotype

Genes annotated directly (1):
- Usp2 (Ubiquitin specific protease 2): involved in, IMP (causally upstream of positive regulation of eclosion) PMID:26756164

Further genes annotated to more specific terms (3):
- AdoR (Adenosine receptor)
- Ent2 (Equilibrative nucleoside transporter 2)
- porin (porin)
